PMC8113849 F1
Homo sapiens, Enrichr library PFOCR Pathways 2023

Study: PMC8113849
Set type: genes read from a pathway figure of a published paper
Resource: https://pfocr.wikipathways.org/

Genes (12):
BAX, EGFR, HIF1A, IQGAP1, IRS2, MTOR, NOX4, PI3, PTEN, RAF1, TRIM16, WNT1
